# glycine-tRNA ligase activity

Organism: Arabidopsis thaliana
Source: Gene Ontology annotations
Aspect: molecular function
Evidence codes: EXP inferred from experiment; IBA biological aspect of ancestor; IEA electronic annotation; ISS sequence or structural similarity

Catalysis of the reaction: ATP + glycine + tRNA(Gly) = AMP + diphosphate + glycyl-tRNA(Gly).

Genes annotated directly (3):
- EDD1 (glycine-tRNA ligase): enables, EXP PMID:11278923; IEA; ISS; ISS PMID:9707529
- AT1G29880 (glycyl-tRNA synthetase / glycine-tRNA ligase): enables, EXP PMID:11278923; IEA; ISS; IBA
- AT1G29870 (tRNA synthetase class II (G, H, P and S) family protein): enables, IEA; ISS; IBA

Identifier: GO:0004820
Synonyms: glycyl-tRNA synthetase activity
Parent terms: is a aminoacyl-tRNA ligase activity
